GO term: miRNA processing
Species: Rattus norvegicus
Database: Gene Ontology annotations
Description: A process leading to the generation of a functional miRNA. Includes the cleavage of stem-loop RNA precursors into microRNAs (miRNAs). miRNAs are a class of small RNAs that primarily silence genes by blocking the translation of mRNA transcripts into protein, or by increasing the degradation of non-protein-coding RNA transcripts.
Identifier: GO:0035196
Synonyms: gene silencing by miRNA, production of miRNAs; microRNA biogenesis; microRNA processing; microRNA-mediated gene silencing, production of microRNAs; miRNA maturation; miRNA-mediated gene silencing, production of miRNAs
Parent terms: is a regulatory ncRNA processing
Child terms with annotated genes: primary miRNA processing (9); pre-miRNA processing (14)
Aspect: biological process
Evidence codes: IBA biological aspect of ancestor; IEA electronic annotation; ISO sequence orthology; ISS sequence or structural similarity

Genes annotated directly (14):
- Adar (adenosine deaminase, RNA-specific): acts upstream of or within, ISO
- Ago2 (argonaute RISC catalytic component 2): acts upstream of or within, ISO | involved in, ISO
- Dicer1 (dicer 1 ribonuclease III): acts upstream of or within, ISO | involved in, ISO
- Drosha (drosha ribonuclease III): involved in, IEA
- Nup155 (nucleoporin 155): acts upstream of or within positive effect, ISO
- Prkra (protein activator of interferon induced protein kinase EIF2AK2): involved in, ISO
- Pum1 (pumilio RNA-binding family member 1): involved in, IBA; IEA; ISO
- Pum2 (pumilio RNA-binding family member 2): involved in, IBA; IEA; ISO
- Rbm3 (RNA binding motif protein 3): acts upstream of or within, ISO
- Snip1 (Smad nuclear interacting protein 1): involved in, ISS; IEA; ISO
- Spout1 (SPOUT domain containing methyltransferase 1): involved in, IBA; ISO
- Tarbp2 (Tarbp2 subunit of RISC loading complex): involved in, ISO
- Trim71 (tripartite motif containing 71): involved in, ISS; ISO
- Zc3h7a (zinc finger CCCH type containing 7 A): involved in, IBA; IEA; ISO

Genes annotated directly: involved in, IEA; ISO (4):
Ago1, Ago3, Ago4, Zc3h7b

Further genes annotated to more specific terms (13):
Lin28b, Dgcr8, Hnrnpa2b1, Lin28a, Pus10, Tut7, Srrt, Ddx5, Srsf3, Tut4, Ddx3x, Mettl3, Bcdin3d
